Organism: Homo sapiens
Source: Gene Ontology annotations
Aspect: biological process
Evidence codes: IEA electronic annotation; IMP mutant phenotype; ISS sequence or structural similarity

Genes annotated directly (6):
- PRICKLE1 (prickle planar cell polarity protein 1): involved in, IEA
- TEAD2 (TEA domain transcription factor 2): involved in, IEA
- SMAD2 (SMAD family member 2): involved in, IEA
- SOX4 (SRY-box transcription factor 4): involved in, ISS; IEA
- BMP2 (bone morphogenetic protein 2): involved in, IMP PMID:20890042
- BMP7 (bone morphogenetic protein 7): involved in, ISS; IEA

Further genes annotated to more specific terms (166):
NOG, TGFBR3L, DLG5, FOXC1, EOMES, EFNA1, PITX2, FGFR2, CRELD1, ERBB4, TGFBR1, DCHS1, SIX1, AKNA, FOXF1, DKK1, KLHL12, OLFM1, NOMO3, SPRY1, SLC39A10, FOXF2, RADIL, TCOF1, ACTA1,
TBX1, BMPR1A, PDCD4, SMO, SKP1, NODAL, ROBO1, HEY2, TRIM28, ROCK2, NCAM1, ACTG2, STAT1, SNAI1, HNRNPAB, TAF10, FOXD1, ISL1, GSC, PHOX2B, ACVR1, DAND5, EPB41L5, WNT11, GATA5,
MESP1, DDX5, PHACTR4, JAG1, PEF1, FRZB, HIF1A, LOXL3, TGFBR3, ACVRL1, SEMA3C, TGFB2, BMPR2, TASOR, TBX20, BMP4, MSX1, GDNF, MIR21, HMGA2, NRTN, FGF12, FBXL17, LOXL2, NRP2,
SOX8, ACTC1, CORO1C, MIR326, HAS2, SEMA3A, ACTA2, FGFR1, OSR1, AMELX, NCLN, S100A4, SOX10, ENG, CDH2, WT1, TGFB1, HGF, FGF8, PKD2, APLNR, EDNRA, FOLR1, SEMA3F, ZIC3,
CUL1, LEF1, SOX9, BMP5, CHRD, HEYL, EDN1, MDM4, TAPT1, NOS3, SMAD4, IGF1, RBPJ, ROCK1, RBX1, SP6, KBTBD8, FN1, CUL7, HAND2, DDX17, CYP26C1, RBM24, WNT5A, TCF21,
SHH, GFAP, SIX4, SLC39A6, NOTCH4, GATA4, SNAI2, SIX2, PDCD6, HTR2B, GSK3B, NOTCH1, LRP6, MEOX1, OTUD5, TGFBR2, WNT4, SEMA3D, SFRP2, HEY1, NRG1, CDC42, TBX2, SACK1D, ZFP64,
RANBP3L, CTNNB1, BASP1, POLR1B, NRP1, TBX3, ADAMTS5, FOXH1, ARB2A, WNT8A, CITED2, MEF2C, APC, ROBO2, NOLC1, PAX2

GO term: mesenchyme development
The process whose specific outcome is the progression of a mesenchymal tissue over time, from its formation to the mature structure. A mesenchymal tissue is made up of loosely packed stellate cells.
Identifier: GO:0060485
Synonyms: mesenchymal development
Parent terms: is a tissue development; is a animal gross anatomical part developmental process; part of animal organ development
Child terms with annotated genes: endocardial cushion development (42); paraxial mesoderm development (3); lateral mesoderm development (12); mesenchymal cell differentiation (125); lung-associated mesenchyme development (2); sclerotome development (2); kidney mesenchyme development (15); mesenchyme morphogenesis (41); metanephric cortex development (1)
